microRNA set: RN7SL700P
Species: Homo sapiens
Database: miEAA, NPInter mature

microRNAs (2):
hsa-miR-139-3p, hsa-miR-371a-3p
